BL9548 (TNFAIP3)
Homo sapiens, Harmonizome dataset NURSA Protein Complexes

Set type: protein complex
Association: protein-protein complex associations by identification of protein in complex recovered using IP-MS
Measurement: protein complex by immuno-precipitation followed by mass spectrometry

Genes (18):
- HSPA5 (heat shock protein family A (Hsp70) member 5)
- TUBA1C (tubulin alpha 1c)
- GAPVD1 (GTPase activating protein and VPS9 domains 1)
- PCMT1 (protein-L-isoaspartate (D-aspartate) O-methyltransferase)
- ACTBL2 (actin beta like 2)
- SEPTIN7 (septin 7)
- TUBB (tubulin beta class I)
- TUBB4B (tubulin beta 4B class IVb)
- KDM3B (lysine demethylase 3B)
- HSPA1A (heat shock protein family A (Hsp70) member 1A)
- MYH9 (myosin heavy chain 9)
- HSPA8 (heat shock protein family A (Hsp70) member 8)
- HSPB1 (heat shock protein family B (small) member 1)
- TUBA4A (tubulin alpha 4a)
- ACTB (actin beta)
- EEF1A1 (eukaryotic translation elongation factor 1 alpha 1)
- VIM (vimentin)
- ARHGEF10 (Rho guanine nucleotide exchange factor 10)
